# ectodermal dysplasia 12

Organism: Danio rerio
Source: Alliance of Genome Resources disease annotations
Evidence codes: IEA electronic annotation

A hypohidrotic ectodermal dysplasia that has material basis in heterozygous mutation in the KDF1 gene on chromosome 1p36.11.

Associated genes (2):
- kdf1b (keratinocyte differentiation factor 1b): implicated via orthology, IEA based on KDF1 (Hsa)
- kdf1a (keratinocyte differentiation factor 1a): implicated via orthology, IEA based on KDF1 (Hsa)

Identifier: DOID:0111652
Synonyms: ECTD12; ectodermal dysplasia 12, hypohidrotic/hair/tooth/nail type; KDF1-RELATED CONDITION
Parent terms: is a autosomal dominant disease; is a hypohidrotic ectodermal dysplasia
